Gene set: PMC5414291-13045 2017 472 MOESM1 ESM.docx-1-IRF8 IRF8
Species: Homo sapiens
Database: Enrichr library Rummagene transcription factors
Study: PMC5414291
Set type: gene sets mined from supplementary tables of open-access papers
Resource: https://rummagene.com/

Genes (17):
NF1, MYBL1, MYPN, JAK2, MYBL2, KDM4F, MPL, JUNB, KDM4D, KRAS, MYB, MAST4, KDM4E, MYCBP, KIF17, L3MBTL1, KIT
